negative regulation of cardiac epithelial to mesenchymal transition
Rattus norvegicus, Gene Ontology annotations

Any process that stops or decreases the rate, frequency or extent of cardiac epithelial to mesenchymal transition, a transition where a cardiac epithelial cell loses apical/basolateral polarity, severs intercellular adhesive junctions, degrades basement membrane components and becomes a migratory mesenchymal cell.

Identifier: GO:0062044
Parent terms: is a negative regulation of epithelial to mesenchymal transition; is a regulation of cardiac epithelial to mesenchymal transition
Regulates: negatively regulates cardiac epithelial to mesenchymal transition
Child terms with annotated genes: negative regulation of epithelial to mesenchymal transition involved in endocardial cushion formation (1)
Aspect: biological process
Evidence codes: ISO sequence orthology

Genes annotated directly (4):
- Nog (noggin): involved in, ISO
- Mir19b1 (microRNA 19b-1): acts upstream of, ISO
- Mir19a (microRNA 19a): acts upstream of, ISO
- Mir19b2 (microRNA 19b-2): acts upstream of, ISO

Further genes annotated to more specific terms (1):
Tgfb2
